# Anhidrosis

Organism: Homo sapiens
Source: Harmonizome dataset DISEASES Text-mining Gene-Disease Association Evidence Scores 2025
Set type: disease
Association: gene-disease associations from automated text-mining of biomedical literature
Measurement: association by text-mining

OMIM mapping confirmed by DO. [SN]. (Human Disease Ontology, DOID_11156)

Genes (130):
NTRK1, GLA, NGF, EDARADD, EDAR, EDA, ALPK1, PRDM12, STIM1, ITPR2, ELP1, NGFR, SCN9A, STIM2, BEST2, OR6C74, AQP5, ORAI1, WNT10A, IKBKG, ITPR1, SPTLC1, ITPR3, DCD, OR4A15,
EDA2R, CHRM3, WNK1, PNPLA1, RETREG1, KIF1A, SCN11A, ALOXE3, CLDN10, ALOX12B, TGM1, CYP4F22, ANO1, ORAI2, TIE1, UCHL1, BDNF, ORAI3, TAC1, ZFHX2, OR51A7, NTRK3, NIPAL4, ABCA12, NTRK2,
FERMT1, SCN10A, NTF4, TRPV1, SLC12A2, CRLF1, VIP, KCNE4, SNCA, CLDN16, CASQ1, TIFA, NTF3, CLCA4, CLCA2, NFKBIA, SPTLC2, SAMD9, TTR, DNAH8, ADCYAP1R1, ETFA, LIPN, CLDN3, CCT5,
CLCA1, ALB, TNF, AAAS, TRAF6, DBH, POMC, SDR9C7, SMAD9, SARAF, IGLON5, CRACR2A, KRT1, SLC27A4, FOXA1, OR7A17, KRT85, KCNN2, KCNK18, CEACAM5, VPS13B, FLG, TFG, KRT2, GJB2,
NDN, ACE, CLDN14, PRRT2, NFKB1, CRP, INS, ATL3, OR51G1, SPINK5, RYR1, CLDN11, SKI, DPYSL5, ADCYAP1, REN, KCNK5, GJB6, CERS3, FLVCR1, ACHE, AMPH, FLG2, GFRA2, C1orf185,
PAN3, CD4, KRT10, TTC19, IL1B
